GO term: microtubule cytoskeleton
Species: Homo sapiens
Database: Gene Ontology annotations
Description: The part of the cytoskeleton (the internal framework of a cell) composed of microtubules and associated proteins.
Identifier: GO:0015630
Parent terms: is a cytoskeleton
Child terms with annotated genes: manchette (24); microtubule organizing center (788); spindle (432); microtubule (375); microtubule associated complex (162); cortical microtubule cytoskeleton (5)
Aspect: cellular component
Further genes annotated only to more specific terms: 1073
Evidence codes: IBA biological aspect of ancestor; IDA direct assay; IEA electronic annotation; IMP mutant phenotype; ISS sequence or structural similarity; NAS non-traceable author statement; TAS traceable author statement

Genes annotated directly (56):
- CDCA8 (cell division cycle associated 8): located in, IDA PMID:9859993
- KIF3B (kinesin family member 3B): located in, IDA PMID:16298999
- MARK1 (microtubule affinity regulating kinase 1): located in, TAS PMID:9108484
- MAP7 (microtubule associated protein 7): is active in, IBA | located in, IDA; IEA
- TUBB3 (tubulin beta 3 class III): is active in, IDA PMID:34996871 | located in, IDA; IEA
- TUBB2B (tubulin beta 2B class IIb): located in, IDA; IDA PMID:23001566; IDA PMID:28013290
- KATNAL1 (katanin catalytic subunit A1 like 1): located in, NAS PMID:28436967; IEA
- KIFAP3 (kinesin associated protein 3): located in, IDA PMID:16298999; IEA
- CENPV (centromere protein V): located in, IDA PMID:19930468
- DST (dystonin): located in, IDA PMID:10428034; IEA
- MAPRE3 (microtubule associated protein RP/EB family member 3): located in, IDA PMID:10644998; IEA
- TUBG2 (tubulin gamma 2): located in, TAS PMID:10903841
- MID1IP1 (MID1 interacting protein 1): located in, ISS; IEA
- NAV2 (neuron navigator 2): located in, IDA PMID:18726912
- SPATA7 (spermatogenesis associated 7): located in, IDA PMID:25398945
- TBCB (tubulin folding cofactor B): located in, TAS PMID:8978778
- KIF3A (kinesin family member 3A): located in, IDA PMID:16298999
- EML1 (EMAP like 1): colocalizes with, IDA PMID:24859200
- FER (FER tyrosine kinase): colocalizes with, IDA PMID:12972546
- PPP2CA (protein phosphatase 2 catalytic subunit alpha): located in, NAS PMID:11007961
- KATNB1 (katanin regulatory subunit B1): located in, IDA; NAS PMID:28436967
- KATNBL1 (katanin regulatory subunit B1 like 1): located in, NAS PMID:28436967
- SPAST (spastin): colocalizes with, IDA PMID:15716377; IDA PMID:17389232; IDA PMID:19000169 | located in, IEA
- LYST (lysosomal trafficking regulator): located in, IDA PMID:9606205
- SHTN1 (shootin 1): located in, ISS; IEA
- TTLL3 (tubulin tyrosine ligase like 3): is active in, IBA | located in, ISS
- BIRC5 (baculoviral IAP repeat containing 5): located in, IDA PMID:9859993
- TAOK1 (TAO kinase 1): located in, IMP (part of perinuclear region of cytoplasm) PMID:12639963
- SLAIN2 (SLAIN family member 2): located in, IDA PMID:21646404
- EML3 (EMAP like 3): located in, IDA PMID:18445686
- INCENP (inner centromere protein): located in, IDA PMID:9859993
- CLIP1 (CAP-Gly domain containing linker protein 1): located in, IMP PMID:17889670; IEA
- CLIC4 (CLIC family member 4): colocalizes with, IDA PMID:14569596
- TTLL8 (tubulin tyrosine ligase like 8): is active in, IBA | located in, ISS
- MARK4 (microtubule affinity regulating kinase 4): located in, IDA PMID:14594945
- FAM161B (FAM161 centrosomal protein B): located in, IDA PMID:22791751
- FES (FES proto-oncogene, tyrosine kinase): located in, IDA PMID:15485904; IEA
- PLK1 (polo like kinase 1): located in, IDA PMID:21041660
- ATXN7 (ataxin 7): located in, IDA PMID:22100762
- ADCY10 (adenylate cyclase 10): colocalizes with, IDA PMID:15659711
- AURKB (aurora kinase B): located in, IDA PMID:9859993
- GAS2L3 (growth arrest specific 2 like 3): located in, IDA PMID:21561867
- PSRC1 (proline and serine rich coiled-coil 1): is active in, IBA | located in, IEA; ISS PMID:12427559
- SPAG6 (sperm associated antigen 6): is active in, IBA | located in, IDA; IEA
- CKAP2 (cytoskeleton associated protein 2): is active in, IBA | located in, IDA; IDA PMID:16061649; IEA
- CKAP5 (cytoskeleton associated protein 5): colocalizes with, ISS PMID:15703215
- APC2 (APC regulator of Wnt signaling pathway 2): located in, IDA PMID:10644998; IEA
- AURKA (aurora kinase A): located in, IDA PMID:19801554
- TUBGCP4 (tubulin gamma complex component 4): located in, TAS PMID:10562286
- MAPT (microtubule associated protein tau): is active in, IBA | located in, IDA PMID:15147841; NAS (part of axon) PMID:26363795; IDA PMID:27356871; IDA (part of neuron projection; part of neuronal cell body) PMID:28377597; 1 more
- KATNAL2 (katanin catalytic subunit A1 like 2): located in, NAS PMID:28436967
- TUBA1B (tubulin alpha 1b): is active in, IDA PMID:34996871 | located in, IDA; IEA
- PPP2R1A (protein phosphatase 2 scaffold subunit Aalpha): located in, NAS PMID:11007961
- KATNA1 (katanin catalytic subunit A1): located in, NAS PMID:28436967
- RASSF1 (Ras association domain family member 1): is active in, IBA | located in, IDA PMID:14743218; IDA PMID:18566590
- ANAPC7 (anaphase promoting complex subunit 7): located in, IDA; IDA PMID:18445686

Genes annotated directly: located in, IEA (47):
APC, AXIN1, CAMSAP2, CAMSAP3, CCDC38, CCDC42, CEP43, CFAP100, CFAP221, CFAP73, CIMIP2A, CIMIP2B, CIMIP2C, CLIP2, CLRN1, CNTRL, DCTN6, DNAI1, DRC4, DVL1, DYNLL1, DYNLL2, ENKUR, HDAC6, HOOK1,
KIF20B, KNCN, MAP1S, MAP9, MAPRE1, MFN2, MID1, MYCBP2, NEIL2, NEK2, PKNOX2, RANBP10, SARM1, SPECC1L, STRBP, TTBK1, TTBK2, TUBA4B, TUBD1, TUBE1, VAPA, VPS41

Genes annotated directly: is active in, IBA (35):
LRRIQ1 SEPTIN14 FMN1 SEPTIN1 NAV1 SEPTIN5 MAST2 AGBL4 AGBL3 SEPTIN4 MAST3 MAP2 ARL2 WASL TEKT5 AGTPBP1 AGBL5 MAST4 MASTL FBXW11 KIFC3 AGBL1 SEPTIN11 SEPTIN6 ARL3
SEPTIN3 MAST1 TEKT2 AGBL2 FMN2 GTSE1 TEKT3 TEKT4 SEPTIN8 SEPTIN7

Genes annotated directly: located in, IDA (44):
- ALMS1 (ALMS1 centrosome and basal body associated protein)
- ARL13B (ARF like GTPase 13B)
- CCNA1 (cyclin A1)
- CCNB2 (cyclin B2)
- CDC42 (cell division cycle 42)
- CDC42EP2 (CDC42 effector protein 2)
- CDC42EP4 (CDC42 effector protein 4)
- CENPE (centromere protein E)
- CEP131 (centrosomal protein 131)
- CHMP5 (charged multivesicular body protein 5)
- CKAP2L (cytoskeleton associated protein 2L)
- CLNS1A (chloride nucleotide-sensitive channel 1A)
- CUL3 (cullin 3)
- DCTN1 (dynactin subunit 1)
- DIAPH3 (diaphanous related formin 3)
- DNAJA1 (DnaJ heat shock protein family (Hsp40) member A1)
- DPYSL2 (dihydropyrimidinase like 2)
- DTNBP1 (dystrobrevin binding protein 1)
- EML4 (EMAP like 4)
- GAN (gigaxonin)
- GTF2F2 (general transcription factor IIF subunit 2)
- HAUS3 (HAUS augmin like complex subunit 3)
- HMMR (hyaluronan mediated motility receptor)
- IFT43 (intraflagellar transport 43)
- KIF18A (kinesin family member 18A)
- KIF2C (kinesin family member 2C)
- KLHL4 (kelch like family member 4)
- KLHL5 (kelch like family member 5)
- MAPRE2 (microtubule associated protein RP/EB family member 2)
- MTUS1 (microtubule associated scaffold protein 1)
- MTUS2 (microtubule associated scaffold protein 2)
- NUDCD2 (NudC domain containing 2)
- PCIF1 (phosphorylated CTD interacting factor 1)
- SACK1D (scaffolding CK1 anchoring protein D)
- SKA1 (spindle and kinetochore associated complex subunit 1)
- SNX10 (sorting nexin 10)
- SPRY2 (sprouty RTK signaling antagonist 2)
- TEX35 (testis expressed 35)
- THAP6 (THAP domain containing 6)
- TPX2 (TPX2 microtubule nucleation factor)
- TTLL6 (tubulin tyrosine ligase like 6)
- TUBB (tubulin beta class I)
- TUBB2A (tubulin beta 2A class IIa)
- TUBB4A (tubulin beta 4A class IVa)

Genes annotated directly: located in, IDA; IEA (11):
TUBA4A, TUBA3E, PRC1, TUBA1A, TUBA8, TUBA3D, TUBB1, TUBA3C, ENKD1, TUBA1C, TUBB8

Genes annotated directly: is active in, IBA | located in, IDA (6):
TBCA, SEPTIN12, SEPTIN2, MAP4, SEPTIN9, SEPTIN10

Genes annotated directly: located in, ISS (4):
- GAPDH (glyceraldehyde-3-phosphate dehydrogenase)
- PPP1R42 (protein phosphatase 1 regulatory subunit 42)
- RUSC1 (RUN and SH3 domain containing 1)
- CHP1 (calcineurin like EF-hand protein 1)

Genes annotated directly: is active in, IBA | located in, IEA (7):
TEKT1, BMERB1, MAP7D1, CCSER2, PAFAH1B1, MAP7D2, MAP7D3

Complexes and other annotated entities (7):
- Katanin complex, KATNAL1-KATNBL1 variant: located in, NAS PMID:28436967
- Chromosomal passenger complex, AURKB variant: located in, IDA PMID:9859993
- Katanin complex, KATNAL2-KATNB1 variant: located in, NAS PMID:28436967
- Katanin complex, KATNA1-KATNBL1 variant: located in, NAS PMID:28436967
- Katanin complex, KATNAL1-KATNB1 variant: located in, NAS PMID:28436967
- Katanin complex, KATNAL2-KATNBL1 variant: located in, NAS PMID:28436967
- Katanin complex, KATNA1-KATNB1 variant: located in, NAS PMID:28436967
